retinitis pigmentosa 74
Rattus norvegicus, Alliance of Genome Resources disease annotations

A retinitis pigmentosa that has material basis in mutation in the BBS2 gene on chromosome 16q13.

Identifier: DOID:0110401
Synonyms: RP74
Parent terms: is a autosomal recessive disease; is a retinitis pigmentosa
Evidence codes: IEA electronic annotation

Associated genes (1):
- Bbs2 (Bardet-Biedl syndrome 2): implicated via orthology, IEA based on BBS2 (Hsa)
